# mmu-miR-150-5p

Organism: Mus musculus
Source: Enrichr library miRTarBase 2017
Set type: experimentally supported targets of a microRNA
Resource: http://mirtarbase.mbc.nctu.edu.tw/

Genes (103):
Abl2 Acat1 Adarb1 Akt1 Angel2 Ankrd37 Arhgap23 Asxl2 Bicd2 Btc Btrc C8ORF34 Ca5b Camk4 Cbl Cd300a Cdc14b Cds2 Chek2 Chic1 Chrnb4 Cntn2 Col4a5 Cxcl11 Cxcr4
Depdc5 Dixdc1 Dkc1 Egr2 Eif4g2 Elf1 Emc8 Ercc4 F2r Fbxl3 Gabpb1 Gad2 Glyctk Cycs Gpr12 Grap Grm1 H2az2 Heatr6 Hyal1 Ifngr2 Ing5 Elk1 Kcnk6 Kcnn1
Kif5b Magt1 Map3k12 Mau2 Mc1r Mlh3 Mob4 Mpp7 Mpv17 Mrpl19 Myb Myd88 Nav1 Nfic Nol10 Notch4 Npy1r Ogdh Pbxip1 Pdgfb Pik3c2a Pla2g2d Ppargc1a Prdm16 Pkd2
Pwwp2a Rab27b Rabif Rgs8 Rhag Ripk2 Rprd1a Sdad1 Slc25a39 Slc6a2 Sorcs3 Srf Ssr1 Stxbp4 Tet1 Tmem245 Tmem38b Tmlhe Tns4 Tprkb Unc5b Usp45 Vegfa Ybey Zfp36l1
Zfp488 Zfyve27 ZNF442
